# eight

Organism: Homo sapiens
Source: Harmonizome dataset GeneRIF Biological Term Annotations
Set type: biological term
Association: gene-biological term associations from literature-supported statements describing functions of genes
Measurement: association by literature curation

Genes (325):
ABCB11, ABCB4, ABCB6, ABCC8, ABCD1, ABCG2, ACAT1, ACE, ADIPOQ, ADRA2C, ADRB1, ADRB2, AIP, AIRE, ALAS2, ALOX5, AMH, AMHR2, AMOTL1, ANXA4, APC, APOB, AR, ARRB2, ARSA,
ARSB, ATM, ATP2A2, ATP2C1, AVPR2, BRAF, BRCA1, BRCA2, BTK, C9orf72, CA2, CABLES1, CACNA1F, CASQ2, CASR, CBFA2T3, CBS, CCL2, CCND2, CCR5, CD19, CD28, CD59, CDKL5, CDKN1B,
CEBPA, CEP290, CFTR, CHD1, CHRM2, CHST3, CHST6, CHUK, CIB1, CLCN7, CLN6, CLSPN, CMIP, COL4A5, COL8A1, COLQ, COMT, CREBBP, CSTB, CTNNB1, CTNS, CXCR4, CYBB, CYP1A1, CYP1B1,
CYP2A13, CYP2B6, CYP2D6, CYP2J2, CYP3A4, CYSLTR2, DCAF4L2, DCLK1, DIPK1A, DMPK, DNASE1L3, DNM2, DRD3, DYNC1H1, DYSF, EDA, EFTUD2, EGFR, ENG, ERBB2, ESR1, ESR2, EVI5, F13A1, F13B,
F2, F5, F7, F8, F9, FAM241A, FAS, FAT4, FBN1, FBXO11, FCGR3A, FERMT1, FGFR2, FH, FILIP1L, FLG, FOLR1, FOXA2, FOXE1, FOXF1, FSHR, FTO, FZD4, GAD1, GAD2,
GADD45G, GBP5, GCK, GDF9, GFI1, GLI1, GLUL, GNAI1, GNAS, GNE, GP6, GPM6B, GPR143, GRIK2, GRIN1, GRM8, HAMP, HAX1, HBB, HBD, HDAC4, HEXA, HHEX, HLA-A, HLA-DPB1,
HLA-DQB1, HLCS, HMGA2, HNF1A, HNF4A, HPRT1, HRAS, HSP90AB1, IBSP, ICMT, ICOS, IGFBP7, IGHMBP2, IL10, IL2, IL4, IRAK3, ITGB1, ITGB2, JAK2, KCNJ11, KCNJ6, KIR3DL1, KRAS, KRT12,
KRT14, KRT3, KRT5, LCT, LDLR, LGALS3, LHB, LMNA, LRRFIP1, LTA, MAT1A, MBTPS1, MC1R, MCCC1, MCCC2, MICB, MLH1, MLH3, MMACHC, MMP14, MMP2, MMP21, MMP9, MOV10, MPV17,
MRE11, MRTFB, MSH2, MSH6, MT1B, MT1E, MT1G, MT1H, MT1L, MT2A, MUTYH, MYH9, MYOC, NAT2, NAV3, NCF2, NEB, NEFL, NEUROG3, NFKB1, NOD2, NOS1AP, NOTCH1, NPC1, NRG1,
NSD1, NTN1, NYX, OPA1, PAX7, PC, PDGFRB, PEX12, PGAP3, PGR, PIGR, PIK3CA, PINK1, PKLR, PLA2G4D, PLAG1, PLP1, POU3F4, PRKCSH, PROM1, PSMD10, PTEN, PTGIR, PTPRD, RAB11FIP1,
RB1, RBFOX3, RET, RGS1, RGS2, RGS5, RHO, RLBP1, RPL21P7, RPL5, RTN4, RTN4R, SACK1H, SAR1B, SCGB3A1, SCNN1B, SCNN1G, SDHB, SDHC, SDHD, SEC63, SECISBP2, SELP, SEPTIN12, SHH,
SIRT5, SLC1A2, SLC25A13, SLC35A3, SLC6A3, SLCO1B1, SMARCA2, SMOC1, SMPD1, SNCA, SOD1, SOD2, SOX9, SPAST, SPRED1, SRCAP, SRD5A2, STAT1, STK11, SULT1A3, TBC1D3, TBC1D3F, TBX1, TBX5, TCF7L2,
TH, THADA, THBD, TIMP1, TIMP2, TNF, TNFSF10, TNFSF13, TP53, TPH2, TRABD2A, TRPM4, TRPV4, TRRAP, TSC1, TSN, UMOD, UROD, USH1G, USH2A, VWF, WASHC5, WFS1, WT1, ZFTA
